Phenotype: abnormal palatal shelf fusion at midline
Species: Mus musculus
Database: Mouse Genome Informatics, Mammalian Phenotype annotations of single-gene genotypes
Description: any anomaly in the process in which the palatal shelves grow toward the midline and adhere along the medial edge epithelia, forming the midline epithelial seam which disappears in later stages
Identifier: MP:0009887
Parent terms: is a abnormal palatal shelf morphology
Child terms with annotated genes: palatal shelves fail to meet at midline (57); persistence of medial edge epithelium during palatal shelf fusion (6)

Genes whose perturbation gives this phenotype (31):
- Sgpl1 (sphingosine phosphate lyase 1): Sgpl1<Gt(ROSA)78Sor>/Sgpl1<Gt(ROSA)78Sor> PMID:17143286
- Trp63 (transformation related protein 63): Trp63<tm3Aam>/Trp63<+> PMID:23775923
- Chd7 (chromodomain helicase DNA binding protein 7): Chd7<Whi>/Chd7<+> PMID:16207732
- Prrx1 (paired related homeobox 1): Prrx1<tm1Tex>/Prrx1<tm1Tex> PMID:7758948
- Tshz1 (teashirt zinc finger family member 1): Tshz1<tm1Core>/Tshz1<tm1Core> PMID:17586487
- Fras1 (Fraser extracellular matrix complex subunit 1): Fras1<bfb>/Fras1<bfb> PMID:24143185
- Hhat (hedgehog acyltransferase): Hhat<Tg(TFAP2A-cre)1Will>/Hhat<Tg(TFAP2A-cre)1Will> PMID:23055936
- sho (shorthead): sho/sho PMID:13893330
- Gli2 (GLI-Kruppel family member GLI2): Gli2<tm1Alj>/Gli2<tm1Alj> PMID:9006072
- Tgfb3 (transforming growth factor, beta 3): Tgfb3<tm2(Tgfb1)Vk>/Tgfb3<tm2(Tgfb1)Vk> PMID:17967447
- Mmachc (methylmalonic aciduria cblC type, with homocystinuria): Mmachc<tm1.1(NCOM)Mfgc>/Mmachc<tm1.1(NCOM)Mfgc> PMID:32941884
- Kcnj13 (potassium inwardly-rectifying channel, subfamily J, member 13): Kcnj13<tm1(KOMP)Vlcg>/Kcnj13<tm1(KOMP)Vlcg> PMID:26402555
- Ntn1 (netrin 1): Ntn1<tm1.2Good>/Ntn1<tm1.2Good> PMID:31162046
- Shox2 (SHOX homeobox 2): Shox2<tm1Ypc>/Shox2<tm1Ypc> PMID:16141225
- Ap2b1 (adaptor-related protein complex 2, beta 1 subunit): Ap2b1<Tg(Tyr)427Ove>/Ap2b1<Tg(Tyr)427Ove> PMID:20500056
- Fgfr2 (fibroblast growth factor receptor 2): Fgfr2<tm4Lni>/Fgfr2<tm4Lni> PMID:15316116; Fgfr2<m1Sgg>/Fgfr2<+> PMID:20503384
- Tgfbr3 (transforming growth factor, beta receptor III): Tgfbr3<tm1.1Jba>/Tgfbr3<tm1.1Jba> PMID:25382630
- Flna (filamin, alpha): Flna<Dilp2>/Flna<+> PMID:16825286
- Schip1 (schwannomin interacting protein 1): Schip1<Gt(ROSA)77Sor>/Schip1<Gt(ROSA)77Sor> PMID:17143286
- Tbx3 (T-box 3): Tbx3<tm1.1(cre)Vmc>/Tbx3<tm1.1(cre)Vmc> PMID:19769959
- Wdr19 (WD repeat domain 19): Wdr19<twto>/Wdr19<twto> PMID:22228095
- Esrp1 (epithelial splicing regulatory protein 1): Esrp1<tm1.2Rpc>/Esrp1<tm1.2Rpc> PMID:32253237
- Msx1 (msh homeobox 1): Msx1<tm1Rilm>/Msx1<tm1Rilm> PMID:7914451
- Tbx1 (T-box 1): Tbx1<tm1Pa>/Tbx1<tm1Pa> PMID:11242110; Tbx1<tm1Bld>/Tbx1<tm1Bld> PMID:12858556
- Hoxa2 (homeobox A2): Hoxa2<tm1Grid>/Hoxa2<tm1Grid> PMID:19653318
- Pdgfc (platelet-derived growth factor, C polypeptide): Pdgfc<tm1Nagy>/Pdgfc<tm1Nagy> PMID:15361870
- Pds5b (PDS5 cohesin associated factor B): Pds5b<tm1Jmi>/Pds5b<tm1Jmi> PMID:17652350
- Tcof1 (treacle ribosome biogenesis factor 1): Tcof1<tm1Mjd>/Tcof1<+> PMID:16938878
- Foxn3 (forkhead box N3): Foxn3<Gt(XE749)Byg>/Foxn3<Gt(XE749)Byg> PMID:20691664
- Rspo2 (R-spondin 2): Rspo2<tm1Nuv>/Rspo2<tm1Nuv> PMID:21237142
- Ncoa6 (nuclear receptor coactivator 6): Ncoa6<tm1.1Jkr>/Ncoa6<tm1.1Jkr> PMID:12446700

Further genes annotated to more specific terms (52):
Bmp7, Prickle1, Itgb8, Mn1, Runx2, Gskip, Br, Trps1, Luzp1, Grb2, Chuk, Foxf2, Pax9, Zeb1, Rere, Cask, Golgb1, Chrd, Itgav, Dph1, Inpp5e, Sox2, Gsk3b, Gad1, Tmem107,
Six2, Gas1, Gab1, Dhcr7, Pds5a, Lhx8, Crk, Nedd4, Satb2, Snai2, Loxl3, Sp8, Lrrc32, Apaf1, Hand2, Sox5, Kcnj2, Cdkn1c, Pak1ip1, Phc1, Sox11, Bnc2, Osr2, Foxe1, Pdgfra,
Eh, Vax1
